RP11-214C8.5
Homo sapiens, miEAA, NPInter mature

microRNAs (10):
hsa-miR-103a-2-5p, hsa-miR-1249-3p, hsa-miR-129-2-3p, hsa-miR-129-5p, hsa-miR-141-3p, hsa-miR-16-1-3p, hsa-miR-200a-5p, hsa-miR-424-5p, hsa-miR-670-5p, hsa-miR-9-5p
